# Vesicle

Organism: Homo sapiens
Source: Harmonizome dataset COMPARTMENTS Curated Protein Localization Evidence Scores 2025
Set type: cellular component
Association: protein-cellular component associations by integrating evidence from manual literature curation
Measurement: association by literature curation

Any small, fluid-filled, spherical organelle enclosed by membrane or protein. (Gene Ontology, GO_0031982)

Genes (1000):
SPPL3, SPG21, LPAR1, TMEM165, ZPBP, SLC17A6, PLA2G3, VGF, CLEC18A, CLEC18B, PPP1R21, ADAM15, DIAPH2, DYNC1I1, DYNC1I2, ATP7B, HLA-DMB, BHMT, MTM1, HFE, GPR143, DAGLA, RIPK2, CRYZL1, SLC35F1,
MAGEL2, KLHL12, RAPGEF6, RAPGEF1, RAPGEF2, GPHRA, WDR11, GCHFR, RFFL, BLOC1S6, SLC38A9, OCA2, YBX1, STARD3NL, CDIP1, CTSE, PDPN, GPR62, GPR61, TMEM33, PRSS37, WDR91, USP6NL, SCNN1B, FAM91A1,
EPHA3, ZFYVE21, COPS4, COPS5, SLC75A1, SLC31A1, SLC31A2, KIF16B, CEMIP, LACRT, PATE4, DST, ACY1, VPS53, CLEC18C, MAPK3, SERPINA5, HCK, DAB2, CRHR1, FCHO2, APBB2, SNX30, SNX33, SLC29A3,
CPA4, BAIAP2L2, F2RL1, TMEM67, PRKD2, VPS52, VPS51, KIAA0319L, LEPROT, GCH1, TBC1D16, TBC1D14, KIF9, LAPTM4A, LAPTM4B, LZTR1, AVL9, GPR15, ZNRF2, PLAA, CT55, LRPAP1, FYCO1, NSUN2, CALCRL,
ARHGAP21, ARHGAP26, SLA2, ACRV1, SPG11, SMIM22, LMTK2, ABHD17A, TM9SF4, PLA2G4B, MTOR, HIP1, CSPG5, RAB39B, RAB39A, PRSS57, DMTN, PMEPA1, ANKRD13B, TRIM27, F2R, BAG6, FZD7, TBC1D23, TBC1D2B,
WDFY2, WDFY1, ACKR1, ACKR2, ACKR3, GPER1, ARHGEF2, ADGRF5, SLC30A10, USP32, LDLRAD4, ASAH2, CD81, CD86, ANKRD9, GRAP2, KCNH1, SAR1A, HLA-DMA, JMY, CNST, MMP14, DTNBP1, KIF12, NLRP5,
NAGLU, SNX17, SNX16, SNX14, SNX13, SNX11, ICAM1, DBH, PRDX3, SORD, GPRC5B, GRM4, FLT1, MARVELD3, MARVELD2, RNASE6, DGKH, DGKD, BLOC1S5, BLOC1S3, APPBP2, EXOC8, ANG, CLN6, ABCA3,
SPACA4, SPACA7, CLEC16A, MAP2K2, MAP2K1, SPX, SPPL2B, THSD1, AFTPH, TUBG1, MRC1, DENND6A, SLC39A14, ZFYVE26, TPCN2, ZFYVE28, TBC1D5, ATG16L1, TREML1, LGR6, TMEM127, STX8, TCP11, BRCA2, DAB2IP,
NISCH, PKN1, KCNE3, CUBN, ACTL7A, RAB20, ARRDC2, ARRDC3, RABGAP1L, TGFBR1, PNKD, WDR54, PARM1, HAS2, FGFR4, FGFR3, BIRC6, F8A1, F8A3, TNFAIP1, DEFB106A, DEFB106B, SGK3, SLC39A2, SLC39A4,
RET, TMEM63B, RBMX, CORO1C, CARTPT, LITAF, SNX7, SNX4, SNX8, GABRA2, NEU3, SLC30A9, SLC30A1, SCNN1G, PML, CCZ1B, TMEM198, FFAR4, RAP2A, ALS2, OSBPL6, TMEM175, CCDC62, RNF167, MICALL1,
NOD2, AKT1, ZDHHC5, WFS1, SLC35G2, ATG9A, CD164, PRICKLE1, SPINK5, SPINK2, CYTIP, CD1E, SLC46A1, ACTG1, DNER, IFITM3, ZFYVE9, CCDC88A, SLC26A4, SLC26A7, AP5S1, IYD, WDR81, SLC5A7, SLC6A4,
WIPI1, PDE6D, NCALD, CD274, ABCC4, IL4I1, XPNPEP2, SRI, AKAP5, OVGP1, TAOK2, ERBB2, AHNAK, KRTDAP, MICAL1, ZDHHC17, OR2A4, ATP13A3, IFITM2, LIPG, LIPF, ACTL9, TMEM9B, TMEM98, MAP1LC3B,
STAM, FGFRL1, RAB11FIP1, RAB11FIP4, CLIP3, MAPKAP1, PTP4A2, TMEM230, PRSS16, MTMR4, SCYL1, S1PR1, CDK2, SGSM2, SGSM1, F8A2, SLC45A2, DMXL2, TMEM9, PODXL, SLC9A5, SLC9A3, HNRNPA2B1, SLC12A1, SLC12A3,
MTSS1, APOLD1, CCR5, C2CD5, VPS54, MON1A, MON1B, EXPH5, ARHGAP10, STARD3, GPR135, FASLG, AP5M1, ANKRD13A, TBC1D2, TBC1D7, SH3BP5, REP15, MFSD8, OCLN, SCAMP5, TSPAN4, THBS2, FCMR, HSPA4,
CYLC1, VASN, KIF5B, ADRB1, IQCF1, TMPRSS4, HIP1R, ADD2, SPRR2A, SPRR2B, OR51E2, KIR2DL4, PIP5K1C, CMA1, NTS, TUBGCP4, KIF13A, HPS1, USP8, USP6, SEPTIN14, RELCH, ECPAS, CARMIL2, RMC1,
MARCHF1, CFAP65, ENTR1, SEPTIN5, RUBCN, PLPP2, HEXD, KNL1, MINDY4, TEPSIN, PHETA1, DIPK2A, DENND10, MARCHF3, MARCHF2, ENTREP1, BLTP3B, CBLIF, BLTP3A, PHETA2, DYNLT4, SPAAR, VMA12, VMA22, ITGA1,
UPK2, CFI, ZNF114, PRKAR2A, PRKAR2B, B3GAT3, CALM3, UPK1B, GCNT3, LPCAT1, NPC1, DAG1, FCER1G, BTG2, GGA1, PSMB6, PSMB4, VPS13D, TMEM163, WNT1, WNT4, PCSK9, PCSK1, PCSK4, FAM151A,
TMC5, ADCY1, REG1B, BPNT1, SERPINB3, HIRA, GLIPR1, FBF1, ACTN3, TMEM256, TYR, PDXK, LGMN, APEH, NKX6-1, STOM, GPC1, DCXR, ARCN1, DEFA1B, NID1, CTSK, GLUL, PDGFC, FERMT3,
HNMT, CDH17, DEFA4, DEFA1, GSTA2, KIFC3, PROS1, YWHAQ, YWHAG, YWHAE, CHST14, GRIA4, PPIC, PPIB, PPIA, AMN, EPHA4, ARL6, MOB1A, MOB1B, ITGB1, ITGB5, ITGB7, FGB, EXT2,
LY96, ABCB1, ABCB6, ABCB4, ANTXR1, ANTXR2, PTPN23, SERPINI1, MYCBP2, SIRPA, TRAPPC9, TRAPPC1, IGF1, CXADR, GALNS, DYNLL1, COL1A2, EPCAM, COL6A2, LRRK2, CALB1, OCIAD2, SEC14L2, IL15, AKR1B1,
DSC3, SOD3, SOD1, VWA2, CUZD1, WNT7A, RPS29, DIAPH1, CD248, PFKL, CLEC4E, CLEC4D, PGK2, CDH11, CDH13, CDH15, NIPBL, TREH, GART, ATAD2, TCIRG1, LAIR1, SCRN2, HPX, HPD,
ADAM9, ITM2C, HOOK3, CAMK2B, JAK2, ZNF547, DUOX2, CDHR2, GLOD4, QDPR, PF4, HSPA13, CXCR1, AQP5, ACTC1, FTH1, S100A11, SERPINB13, SERPINB12, GSTT2B, HCRT, PSMD3, PLBD2, CRNN, SLC13A3,
GHDC, APP, IGFBP7, CLIC3, DYNC1LI1, KCNK6, MFGE8, ATP6V0A4, ATP6V0A1, MARCKS, INSR, SPTBN4, PCDHGB5, GLB1, EDIL3, APBA1, STAB2, AXL, LMNB2, APPL1, ACE, ACD, KRT16, KRT10, KRT18,
ALDH1L1, GNG7, CTNS, FCN2, SCGB1A1, HMOX2, PDCD6, IL12A, PDCD10, MGST1, ACTR1B, MCTP1, RUFY2, ACSM1, ABHD6, TWF2, TBC1D21, C1RL, SLC27A2, ENDOD1, ABCA12, TIMP3, PLOD2, PIK3C2A, DCSTAMP,
FUT6, FUT3, BLVRB, STARD4, F13A1, MGAT5, MAN2B2, FSTL1, UBB, VCAM1, TMX3, FLG2, ASL, ASAH1, NCAPG, PARP4, GALNT15, SEC31A, VOPP1, PSMA5, SLC34A2, LYZL4, FRMPD3, TGM4, RALB,
ATP6V1C2, VPS37C, VPS37B, TTF2, CBR1, ANXA4, SLC19A1, PGM2, THY1, ERAP1, GNB2, BPTF, FLNB, SIAE, EFEMP1, WNT5A, ANPEP, DDAH1, GALNT3, KIF1B, CD109, CACNG8, CTDSP1, CTDSPL, GPD1,
SLIT2, MYRIP, PDE8A, AREG, TMEM52B, PRDX5, PRDX2, MMRN1, CSTB, CD3D, GALM, ALDH1A1, FXYD2, RBP5, RHOC, RHOB, RHOD, TRAF3, TMEM184A, NRSN2, GPT, SCIN, PRSS23, RNASE3, RNASE2,
NKD2, TXNDC16, TECTA, ALDH8A1, ANKRD44, FNBP1L, ITIH1, ITIH4, CCDC136, SNF8, CAND1, LUZP1, BCR, BMP3, HSP90B1, KRT74, KRT71, KRT73, KRT72, KRT78, GNAQ, ACTR3, SEC24D, PMEL, RUVBL2,
LUM, STX5, TFRC, TFR2, GTPBP2, ATP8B4, LY75-CD302, MCOLN1, CRK, GPD1L, PSCA, VPS26A, RAB24, ARRDC4, ALCAM, CCT6A, CANT1, GMFG, FSCN1, HPGD, TGFBRAP1, RPL34, PCDH7, TNFRSF8, NCKAP1L,
CA2, CA4, CXCL1, AP2S1, HDHD2, SLC5A10, MITD1, SLC39A5, ALYREF, SEMA5A, VAMP1, VAMP8, CRYL1, SLC23A1, SEC13, NPRL3, NAGA, PGAP1, CCT8, CCT2, CCT3, CCT4, CCT5, CMBL, C1GALT1C1,
ATP1B3, FABP5, GRIA2, SH3BGRL3, LRG1, LILRB4, LILRB2, PRL, TYRP1, NUDT9, NUDT5, FETUB, SLC16A1, SLC15A4, AIFM2, TUBB4A, NME2, FREM2, PTAFR, CSH2, ATP8A1, UMOD, SIRPB1, MICALL2, AZGP1,
PCBD1, KRT28, KRT27, KRT24, SRP14, NCF1, DPEP1, TNK2, GPR155, KPNB1, HGD, PKP1, WNT3A, RAB18, TINAGL1, SEC23A, GAA, PON3, CPNE2, PDIA3, ADRB2, CXXC1, PGAM2, FABP1, BTC,
SCGB3A1, SCGB3A2, NANOS3, PPBP, SPINK1, KREMEN2, ENPEP, PTX3, RHOF, DDB1, RAB9A, BPGM, ATP11A, ROBO4, SLC26A2, SLC26A6, SCG5, EGFR, ADAMTS3, CILP2, SLC5A1, NAPSA, ATP6V1A, MVP, ALK,
MALL, CD9, ENPP6, DNM2, SLC6A19, CFL2, CAMK4, LAPTM5, TMPRSS11D, LRGUK, XPNPEP1, GGCT, LHCGR, GJA1, QPRT, CPPED1, BAX, ATP6V1B2, NCSTN, SLC22A11, CES3, CPNE9, CPNE7, CPNE4, ZDHHC11,
HINT1, EEF2, GPR161, FAM170B, RAB4B, SECTM1, TMEM95, RPS11, PTPRU, PTPRN, GGTLC3, EIF4A1, LTBP3, MLPH, DEFB1, TEX101, LCAT, GUSB, HPRT1, CLEC3B, AMBP, TAF6L, AGL, AGA, HPR,
HMCN1, ARF6, ARF4, CDC37L1, SUB1, FCGR2A, OLA1, COL6A3, CKB, CUL3, FCER2, MMGT1, CD79B, LDHAL6A, PA2G4, GRB2, CXCL12, HLA-DRA, NAAA, CDK1, PRKCI, RPL14, PDZK1IP1, SAT2, GSTCD,
UBXN6, SSBP1, NDUFC2, RNPEP, TSPO, SLC9A1, PCBP1, SEMA3C, C1QTNF3, NDUFAB1, HEBP2, LSP1, A2ML1, EGF, SLC12A9, PSME1, S100P, CACNG2, ATP2B3, PABPC3, AASDHPPT, PGLYRP2, SAA4, KPRP, CP,
AP3B2, PPP1CB, ARPC2, ARPC5, IL7R, TRIP11, FRK, COPE, PRKRIP1, SOAT1, ARL8A, IQGAP1, ZG16B, MS4A3, LAMTOR1, LAMTOR3, GPM6A, RPS27A, ABHD14B, LY6K, SCAMP2, TSPAN3, TSPAN8, ARMC8, ARMC3,
HSPA9, GC, SFT2D2, TMEM192, UXS1, SDCBP2, RPS3, VDAC1, RPS9, RPL23, COMMD9, CNIH3, JADE2, BCAM, RHCG, SEMA4C, MGAT4A, TPT1, SCEL, DIP2B, CAPN2, GPX3, AVPR1A, HPS5, HPS6,
HPS3, C3AR1, GBP7, OTOF, ALDOC, BET1L, TOMM70, PIP4P2, DARS1, MACROH2A1, WASHC2A, DERPC, GARS1, H2AZ2, H2BC5, NSG2, PLPP1, VEGFD, ACOD1, VPS50, H2BC14, H2AC1, TBC1D3I, TEKTL1, DRC9

Link: http://amigo.geneontology.org/amigo/term/GO:0031982
